# regulation of cell shape

Organism: Escherichia coli K-12
Source: Gene Ontology annotations
Aspect: biological process
Evidence codes: EXP inferred from experiment; IBA biological aspect of ancestor; IDA direct assay; IEA electronic annotation; IGI genetic interaction; IMP mutant phenotype; NAS non-traceable author statement

Any process that modulates the surface configuration of a cell.

Genes annotated directly (17):
- ampH (peptidoglycan DD-carboxypeptidase/peptidoglycan DD-endopeptidase): involved in, IMP PMID:9324260
- cbtA (cytoskeleton-binding toxin CbtA): acts upstream of or within, IMP PMID:28931012
- dacA (D-alanyl-D-alanine carboxypeptidase DacA): acts upstream of or within, EXP PMID:10692378; IGI with EcoCyc:EG10347 PMID:15466028; IDA PMID:20545860; IMP PMID:7045683; 1 more | involved in, IEA
- dacC (D-alanyl-D-alanine carboxypeptidase DacC): acts upstream of or within, IGI with ampC, mrcA, dacA, dacB PMID:10692378; IGI with dacA, pbpG, dacB PMID:11325933; IGI with ftsZ, dacA PMID:15466028 | involved in, IEA
- dacD (D-alanyl-D-alanine carboxypeptidase DacD): acts upstream of or within, IGI with dacA, pbpG, dacB PMID:11325933; IGI with dacC, dacA, dacB PMID:15576782; EXP PMID:27329754 | involved in, IEA
- ftsW (peptidoglycan glycosyltransferase FtsW): acts upstream of or within, IMP PMID:9006034 | involved in, IBA
- mrcA (peptidoglycan glycosyltransferase/peptidoglycan DD-transpeptidase MrcA): acts upstream of or within, IGI with ftsI PMID:7007327; IGI with ampC, ampH, dacA PMID:9324260 | involved in, NAS PMID:31915748
- mrdA (peptidoglycan DD-transpeptidase MrdA): acts upstream of or within, IMP PMID:1103132; IMP PMID:11418550; IMP PMID:6243629 | involved in, NAS PMID:31915748; IMP PMID:3894330
- mrdB (peptidoglycan glycosyltransferase MrdB): acts upstream of or within, EXP PMID:23301723; IMP PMID:6451612 | involved in, NAS PMID:31915748; IMP PMID:6243629; IEA; IBA
- mreB (dynamic cytoskeletal protein MreB): acts upstream of or within, IMP PMID:15612918; IMP PMID:17993535 | involved in, NAS PMID:31915748; IBA; IEA
- mreC (cell shape determining protein MreC): involved in, IMP PMID:15612918; IMP PMID:17993535; EXP PMID:2687239; NAS PMID:31915748; 2 more
- mreD (cell shape determining protein MreD): acts upstream of or within, IMP PMID:15612918; IMP PMID:17993535; EXP PMID:2687239 | involved in, NAS PMID:31915748; IEA; IBA
- murB (UDP-N-acetylenolpyruvoylglucosamine reductase): acts upstream of or within, IMP PMID:16436710
- murD (UDP-N-acetylmuramoyl-L-alanine--D-glutamate ligase): involved in, IEA
- murE (UDP-N-acetylmuramoyl-L-alanyl-D-glutamate--2,6-diaminopimelate ligase): involved in, IEA
- rodZ (cytoskeleton protein RodZ): acts upstream of or within, IMP PMID:19008860; IMP PMID:19078962; IMP PMID:19164570 | involved in, NAS PMID:31915748; IEA
- ybhK (putative transferase YbhK): involved in, IEA

Complexes and other annotated entities (1):
- Elongasome complex: involved in, NAS PMID:31915748

Identifier: GO:0008360
Parent terms: is a regulation of cell morphogenesis; is a regulation of biological quality
Child terms with annotated genes: establishment or maintenance of cell polarity regulating cell shape (1)
